Organism: Arabidopsis thaliana
Source: Gene Ontology annotations
Aspect: biological process
Evidence codes: IDA direct assay; IEA electronic annotation; IMP mutant phenotype

Genes annotated directly (7):
- PUT2 (Amino acid permease family protein): acts upstream of or within, IDA PMID:22711282
- PUT5 (Amino acid permease family protein): acts upstream of or within, IDA PMID:22711282
- RMV1 (Amino acid permease family protein): acts upstream of or within, IDA PMID:22711282
- ABCG28 (ABC transporter family protein): acts upstream of or within, IMP PMID:31152136
- PUT1 (Amino acid permease family protein): acts upstream of or within, IDA PMID:22711282
- AT1G31410 (putrescine-binding periplasmic protein-like protein): involved in, IEA
- PUT4 (Amino acid permease family protein): acts upstream of or within, IDA PMID:22711282

GO term: polyamine transport
The directed movement of polyamines, organic compounds containing two or more amino groups, into, out of or within a cell, or between cells, by means of some agent such as a transporter or pore.
Identifier: GO:0015846
Parent terms: is a nitrogen compound transport
Child terms with annotated genes: polyamine transmembrane transport (5)
